Organism: Drosophila melanogaster
Source: FlyEnrichr library KEGG 2019
Set type: genes taking part in a curated pathway

Genes (46):
- Acat1 (Acetyl-CoA acetyltransferase 1)
- Acat2 (Acetyl-CoA acetyltransferase 2)
- ACC (Acetyl-CoA carboxylase)
- AcCoAS (Acetyl Coenzyme A synthase)
- Acyp (Acylphosphatase)
- Acyp2 (Acylphosphatase 2)
- Aldh (Aldehyde dehydrogenase)
- Aldh7A1 (Aldehyde dehydrogenase 7 family member A1)
- CG10748 (uncharacterized protein)
- CG10749 (uncharacterized protein)
- CG10924
- CG10970 (uncharacterized protein)
- CG11052 (uncharacterized protein)
- CG11249 (uncharacterized protein)
- CG12229 (uncharacterized protein)
- CG1236 (uncharacterized protein)
- CG13334 (uncharacterized protein)
- CG14022 (uncharacterized protein)
- CG18371 (uncharacterized protein)
- CG2964 (uncharacterized protein)
- CG31075 (uncharacterized protein)
- CG34161 (uncharacterized protein)
- CG7024 (uncharacterized protein)
- CG7069 (uncharacterized protein)
- CG7362 (uncharacterized protein)
- CG7430 (uncharacterized protein)
- CG7848 (uncharacterized protein)
- Fum1 (Fumarase 1)
- Fum2 (Fumarase 2)
- Fum3 (Fumarase 3)
- Fum4 (Fumarase 4)
- Glo1 (Glyoxalase 1)
- Ldh (Lactate dehydrogenase)
- Mdh1 (Malate dehydrogenase 1)
- Mdh2 (Malate dehydrogenase 2)
- Men (Malic enzyme)
- Men-b (Malic enzyme b)
- Menl-1 (Malic enzyme like-1)
- Menl-2 (Malic enzyme like-2)
- muc (midline uncoordinated)
- PCB (Pyruvate carboxylase)
- Pdha (Pyruvate dehydrogenase E1 alpha subunit)
- Pdhb (Pyruvate dehydrogenase E1 beta subunit)
- Pepck
- PyK (Pyruvate kinase)
- tzn (tenzing norgay)

Gene list: Pyruvate metabolism
